NONHSAG002537
Homo sapiens, miEAA, NPInter mature

microRNAs (8):
- hsa-miR-145-3p
- hsa-miR-362-5p
- hsa-miR-382-5p
- hsa-miR-488-3p
- hsa-miR-500b-5p
- hsa-miR-506-3p
- hsa-miR-5195-3p
- hsa-miR-6835-3p
